Organism: Homo sapiens
Source: Harmonizome dataset GeneRIF Biological Term Annotations
Set type: biological term
Association: gene-biological term associations from literature-supported statements describing functions of genes
Measurement: association by literature curation

Genes (24):
CAV3, DSP, AGT, SLC6A4, ADRB1, KCNJ8, KCNA5, AGTR1, SCN5A, HSD17B3, NOS1AP, CACNA1C, KCNH2, KCNE3, IL4, KCNJ2, KCNA2, KCNN3, ABCC9, KCNC4, KCNQ1, GINS3, CLCN1, CACNB2

Gene list: repolarization
